Latent infection of Homo sapiens with Mycobacterium tuberculosis
Homo sapiens, Harmonizome dataset Reactome Pathways 2014

Link: http://www.reactome.org/PathwayBrowser/#/R-HSA-1222352
Set type: pathway

Genes (37):
ATP6V0A1, ATP6V0A2, ATP6V0A4, ATP6V0B, ATP6V0C, ATP6V0D1, ATP6V0D2, ATP6V0E1, ATP6V0E2, ATP6V1A, ATP6V1B1, ATP6V1B2, ATP6V1C1, ATP6V1C2, ATP6V1D, ATP6V1E1, ATP6V1E2, ATP6V1F, ATP6V1G1, ATP6V1G2, ATP6V1G3, ATP6V1H, CAMP, CYBA, CYBB,
DLAT, FGD1, LTF, MSRA, NCF1, NCF2, NCF4, NOS1, NOS2, NOS3, SLC11A1, TCIRG1
